# protein-ribulosamine 3-kinase activity

Organism: Gallus gallus
Source: Gene Ontology annotations
Aspect: molecular function
Evidence codes: IEA electronic annotation

Catalysis of the reaction: ATP + a [protein]-N6-D-ribulosyl-L-lysine = ADP + a [protein]-N6-(3-O-phospho-D-ribulosyl)-L-lysine.

Genes annotated directly (2):
- FN3K (fructosamine 3 kinase): enables, IEA
- FN3KRP (fructosamine 3 kinase related protein): enables, IEA

Identifier: GO:0102193
Parent terms: is a phosphotransferase activity, alcohol group as acceptor; is a catalytic activity, acting on a protein
